Gene set: Proteins Involved in Mantle Cell Lymphoma
Species: Homo sapiens
Database: Enrichr library Elsevier Pathway Collection
Set type: genes taking part in a curated pathway
Resource: http://www.transgene.ru/disease-pathways/

Genes (21):
- AKT1 (AKT serine/threonine kinase 1)
- ATM (ATM serine/threonine kinase)
- BMI1 (BMI1 proto-oncogene, polycomb ring finger)
- CCND1 (cyclin D1)
- CD40LG (CD40 ligand)
- CDKN2A (cyclin dependent kinase inhibitor 2A)
- CUL4A (cullin 4A)
- EIF4E (eukaryotic translation initiation factor 4E)
- FMOD (fibromodulin)
- GLI1 (GLI family zinc finger 1)
- GSK3B (glycogen synthase kinase 3 beta)
- GSTP1 (glutathione S-transferase pi 1)
- ING1 (inhibitor of growth family member 1)
- MCPH1 (microcephalin 1)
- MIR29A (microRNA 29a)
- PPP2R1B (protein phosphatase 2 scaffold subunit Abeta)
- SHH (sonic hedgehog signaling molecule)
- SOX11 (SRY-box transcription factor 11)
- STAT3 (signal transducer and activator of transcription 3)
- TNFSF13B (TNF superfamily member 13b)
- TP53 (tumor protein p53)
